Organism: Homo sapiens
Source: MSigDB 2026.2.Hs, GO biological process

Members (40):
ACVR1B, ACVR2A, ACVR2B, AHSG, BCOR, BMP3, CCL3, CCR1, CHSY1, DKK1, DLK1, ECM1, ENPP1, FGF23, GDF10, GREM1, HIF1A, KREMEN1, KREMEN2, LRP4, MDK, MEF2C, MIR208A, NOTCH1, PTH,
PTK2B, RBPJ, RFLNA, RFLNB, SFRP1, SMAD2, SMAD3, SMAD6, SMAD7, SOST, SOX9, SRGN, STATH, TMEM53, TRPM4

Gene set: GOBP_NEGATIVE_REGULATION_OF_OSSIFICATION
negative regulation of ossification
Exact source: GO:0030279
